D-423MG
Homo sapiens, Harmonizome dataset COSMIC Cell Line Gene CNV Profiles

Set type: cell line
Association: gene-cell line associations by copy number variation of gene across cell lines
Measurement: copy number variation by microarray

High copy number (30):
- EPHA1-AS1 (EPHA1 antisense RNA 1)
- CTAGE15 (CTAGE family member 15)
- RPA3 (replication protein A3)
- MIOS (meiosis regulator for oocyte development)
- MIR26A2 (microRNA 26a-2)
- EEF1AKMT3 (EEF1A lysine methyltransferase 3)
- GLCCI1 (glucocorticoid induced 1)
- CTDSP2 (CTD small phosphatase 2)
- COL28A1 (collagen type XXVIII alpha 1 chain)
- TSFM (Ts translation elongation factor, mitochondrial)
- CYP27B1 (cytochrome P450 family 27 subfamily B member 1)
- MARCHF9 (membrane associated ring-CH-type finger 9)
- METTL1 (methyltransferase 1, tRNA methylguanosine)
- AVIL (advillin)
- ICA1 (islet cell autoantigen 1)
- SLC26A10P (solute carrier family 26 member 10, pseudogene)
- AGAP2-AS1 (AGAP2 antisense RNA 1)
- TSPAN31 (tetraspanin 31)
- CDK4 (cyclin dependent kinase 4)
- AGAP2 (ArfGAP with GTPase domain, ankyrin repeat and PH domain 2)
- B4GALNT1 (beta-1,4-N-acetyl-galactosaminyltransferase 1)
- ARHGEF25 (Rho guanine nucleotide exchange factor 25)
- TCAF2 (TRPM8 channel associated factor 2)
- LOC154761 (family with sequence similarity 115, member C pseudogene)
- CTAGE6 (CTAGE family member 6)
- TCAF1 (TRPM8 channel associated factor 1)
- R3HDM2 (R3H domain containing 2)
- MIR4300 (microRNA 4300)
- KIF5A (kinesin family member 5A)
- OS9 (OS9 endoplasmic reticulum lectin)

Low copy number (33):
- ENO1 (enolase 1)
- H6PD (hexose-6-phosphate dehydrogenase/glucose 1-dehydrogenase)
- SLC25A33 (solute carrier family 25 member 33)
- ENO1-AS1 (ENO1 antisense RNA 1)
- TNFRSF9 (TNF receptor superfamily member 9)
- ERRFI1 (ERBB receptor feedback inhibitor 1)
- PARK7 (Parkinsonism associated deglycase)
- VAMP3 (vesicle associated membrane protein 3)
- CAMTA1 (calmodulin binding transcription activator 1)
- SHLD2P3 (shieldin complex subunit 2 pseudogene 3)
- PER3 (period circadian regulator 3)
- SLC45A1 (solute carrier family 45 member 1)
- UTS2 (urotensin 2)
- CA6 (carbonic anhydrase 6)
- SLC2A7 (solute carrier family 2 member 7)
- SPSB1 (splA/ryanodine receptor domain and SOCS box containing 1)
- SLC2A5 (solute carrier family 2 member 5)
- MIR34A (microRNA 34a)
- GPR157 (G protein-coupled receptor 157)
- PTPN20 (protein tyrosine phosphatase non-receptor type 20)
- HNRNPA1P33 (heterogeneous nuclear ribonucleoprotein A1 pseudogene 33)
- FAM25C (family with sequence similarity 25 member C)
- NPY4R (neuropeptide Y receptor Y4)
- AGAP9 (ArfGAP with GTPase domain, ankyrin repeat and PH domain 9)
- LINC00842 (long independently transcribed non-coding RNA 842)
- BMS1P2 (BMS1 pseudogene 2)
- RERE (arginine-glutamic acid dipeptide repeats)
- GLUD1P2 (glutamate dehydrogenase 1 pseudogene 2)
- SYT15 (synaptotagmin 15)
- ANXA8 (annexin A8)
- GPRIN2 (G protein regulated inducer of neurite outgrowth 2)
- SHLD2P1 (shieldin complex subunit 2 pseudogene 1)
- BTNL3 (butyrophilin like 3)
